Organism: Homo sapiens
Source: Harmonizome dataset NURSA Protein Complexes
Set type: protein complex
Association: protein-protein complex associations by identification of protein in complex recovered using IP-MS
Measurement: protein complex by immuno-precipitation followed by mass spectrometry

Genes (311):
SCYL2, TUBB4B, PSMC2, UCHL5, CCT2, NUP153, TRIP13, SEPTIN6, ZBTB21, RPA2, DDX46, NPM1, EXOSC10, HNRNPU, NCAPD3, MAP2K7, WRNIP1, BLM, EHMT1, HSPA1L, RBBP7, ZC3HC1, C4B, STAG2, DHX15,
FKBP15, EIF2S1, RFX5, HNRNPH2, DDX52, PDXDC1, HELLS, KIFC1, ERCC5, NUDC, MDC1, HSPA6, ACTB, ATXN10, YWHAZ, API5, HAT1, TUBA1C, DDX5, SPACA7, TLE5, ELF2, PDCD6IP, ELF1, WIZ,
PRPF19, KHSRP, TPX2, ARHGEF18, MAGED2, HCFC1, DDX56, DPF2, BBX, TRAFD1, RAD21, LRIG1, NUP107, DUSP9, TOP2B, WAPL, TMPO, HSPD1, TAF10, KIF11, GABPA, FIP1L1, FN1, DSP, PARP1,
CTNND1, PFKP, HSP90B1, DCD, LMNA, HNRNPF, HSPB1, PCBP2, ACTG2, UBA5, SMARCA5, ALX1, PRPF31, GATAD2B, TUBA1B, PHGDH, ACTG1, HSD17B4, RBM39, HSP90AB1, ELAVL1, RFC1, PEX2, HNRNPK, HDAC2,
POLR3B, DDX19A, PATL1, PLOD3, KIF22, RUVBL2, ANLN, RACGAP1, SMARCE1, RAD50, NEB, TOP2A, TUBB3, SMC1A, NUP205, CHTF18, PUF60, SFPQ, PDCD10, VPS72, RUVBL1, RPS3, MSH6, GTF3C3, HDLBP,
TARDBP, BAIAP2L1, CCT7, MAD1L1, CPSF1, MOB1A, RFC3, LIN54, TLE3, HSPA2, ZNF609, FHL2, EIF4A2, INTS6, SYMPK, GAPDH, GATAD2A, POLDIP3, YWHAG, MTA2, ENO1, RPS14, RBBP4, SMC2, DMAP1,
FEN1, RFX1, CPSF3, SF3B3, PLIN3, UBAP2L, TUBB6, RIF1, NAT10, MAGEB6, CLASP1, SMC3, PLOD2, STAT3, GIT2, MYG1, ZZZ3, ETS2, TTF2, GTF3C4, MAN2A2, CNOT1, DNTTIP1, XPO1, TOP3A,
DNM1L, BUB3, GIT1, RAVER1, HSP90AA1, GTSE1, B3GLCT, RAD51AP1, HSPA1B, CLASP2, MATR3, XRCC6, NUCLEOLIN, TAF9, LRRC40, PAXIP1, ARHGEF6, KPNB1, PMS2, NFATC2IP, ACTC1, SP100, PLOD1, HRNR, CCT3,
TUBA3E, NCOA5, HLTF, TRIM28, DDX17, RNH1, IQGAP1, NUMA1, RPS4Y1, DDB1, TUBB2A, VIM, NUP160, NGDN, DNM2, CUL2, HDAC1, NELFB, KIF4A, HSPA8, KIF23, MAP2K2, PIAS3, CNOT9, RBM33,
NFRKB, EIF4A1, DDX3Y, PTBP1, EIF4A3, ECT2, PRLR, FLNA, BYSL, PIAS4, YWHAQ, EXOSC4, SPAG5, PPP1CB, EDRF1, SYDE1, HSPA5, KLF4, SEPTIN10, PHF14, DDX39A, ANKRD62, EEF1A2, BRD4, EWSR1,
FAF1, USP1, MSH2, RFC4, PHEX, CCNB1, BACC1, SEPTIN9, RPL11, ZGRF1, MBD3, RFC2, SIN3A, CSE1L, PCBP1, PNO1, PRCC, HNRNPM, NONO, PDCD4, RFC5, GTF2I, AHNAK, EHMT2, DIAPH3,
CCT8, KIF2C, RANGAP1, CNOT11, AATF, POLR3A, NDRG1, RPL12, GRB10, CCT4, RBBP5, MLH1, HNRNPLL, RPRD2, SMC4, SHC1, NUP93, YEATS2, LGALS3, RRM2, KHDRBS1, PDS5A, KPNA2, CCAR1, RPS16,
DUOX1, IPO5, KDM1A, RPS18, RPA1, ADNP, DDIT4, SMARCB1, CCAR2, TUBB, TTK

Set: BL4457 (AATF)
